NONHSAG038417
Homo sapiens, miEAA, NPInter precursor

microRNAs (2):
- hsa-mir-216b
- hsa-mir-6838
